Crocodylus porosus: curated Gene Ontology annotations
Source: UniProt-GOA
Evidence codes: IC inferred by curator; IDA direct assay; IEP expression pattern; IPI physical interaction; TAS traceable author statement

calcium ion binding (molecular function, GO:0005509)
- LOC109314825 (Parvalbumin beta): enables, IDA PMID:39584689

identical protein binding (molecular function, GO:0042802)
- TTR (Transthyretin): enables, IPI with UniProtKB:O55245 PMID:12228058
- BD13 (Beta-defensin 13): enables, IDA PMID:36859344

phosphatidic acid binding (molecular function, GO:0070300)
- BD13: enables, IDA PMID:36859344

protein binding (molecular function, GO:0005515)
- TTR: enables, IPI with UniProtKB:P02753 PMID:21777382; enables, IPI with UniProtKB:P02753 PMID:12228058

thyroid hormone binding (molecular function, GO:0070324)
- TTR: enables, IDA PMID:12228058

extracellular region (cellular component, GO:0005576)
- TTR: located in, IDA PMID:12228058
- BD13: located in, TAS PMID:33309943

killing of cells of another organism (biological process, GO:0031640)
- BD13: involved in, IDA in interaction with taxon 237561 PMID:36859344

relaxation of muscle (biological process, GO:0090075)
- LOC109314825: involved in, IEP PMID:35616897

thyroid hormone transport (biological process, GO:0070327)
- TTR: involved in, IC PMID:12228058
